signaling receptor complex
Sus scrofa, Gene Ontology annotations

Any protein complex that binds a signaling molecule such as a hormone, neurotransmitter, molecular pattern recognition receptor (PAMPs and DAMPS), or an intracellular messenger to initiate a change in cell function.

Identifier: GO:0043235
Parent terms: is a protein-containing complex
Child terms with annotated genes: semaphorin receptor complex (11); tumor necrosis factor receptor superfamily complex (5); aryl hydrocarbon receptor complex (6); macrophage migration inhibitory factor receptor complex (2); lipopolysaccharide receptor complex (3); growth hormone receptor complex (3); serotonin receptor complex (5); G protein-coupled serotonin receptor complex (4); plasma membrane signaling receptor complex (172); decoy receptor complex (4); GABA receptor complex (18); taste receptor complex (2); interleukin-15 receptor complex (2); interleukin-10 receptor complex (3)
Aspect: cellular component
Evidence codes: IBA biological aspect of ancestor; IEA electronic annotation; ISS sequence or structural similarity

Genes annotated directly: part of, IEA (101):
PLXDC1, IFNAR1, NOTCH3, IL4R, GPR119, LEP, SCIMP, ITPR2, NCK1, ITPR3, IL27RA, VDR, RXRA, NOTCH2, TGFBR2, RNMT, NR1H4, IL13, ACVR1B, IL36R, LOXL4, ITGB1, IL22, PKD2L1, P2RX6,
RIPK1, IL22RA1, IL1RAP, MPL, TLR1, GPR63, PTPRA, GABRQ, MTNR1A, DDR1, TM7SF2, NT5DC3, EPOR, NLGN1, IL11, IL20RA, NR1H3, GPR101, TGFBR3, TLR10, PTPRN2, TRPC1, APP, ADCYAP1R1, THPO,
ABCG5, LOC100521743, CD8A, INSRR, MTTP, TLR7, TAS1R2, ADGRV1, P2RX3, TMEM219, IL23R, ENG, NOTCH1, GPBAR1, IL27, TGFBR1, IL24, ITGB3, SLITRK5, TRPV3, CSF1, ITGB2, GPR20, ITGB6, GABBR1,
TLR4, IMPG2, TNFRSF11B, TLR6, TAOK2, TSHR, RAMP1, VIPR1, NPR1, VLDLR, LRP1B, IFNAR2, EPO, IL34, EBI3, TRAF2, LRP5, ACVR2A, ADRA2A, ITGB5, NR3C2, FSHB, KLRD1, IL10RB, ITGA3,
TRADD

Genes annotated directly: part of, IBA; IEA (31):
GPR62, KCTD16, ERBB4, RET, MUSK, FGFR1, RAMP2, TLR2, KCTD8, LEPR, TNFRSF1A, ROR1, ERBB3, NTRK3, GPR37L1, GPR160, P2RX2, PTPRB, RAMP3, IL6ST, IL13RA2, PLA2R1, NTRK2, NTRK1, GPR37,
CSF1R, GPR61, FLT1, ERBB2, LIFR, OLR1

Genes annotated directly: part of, IBA (50):
- A0A5G2RBJ3
- AMHR2 (anti-Mullerian hormone receptor type 2)
- AMN (amnion associated transmembrane protein)
- AXL (AXL receptor tyrosine kinase)
- CD200R1L (CD200 receptor 1 like)
- CDC25C (cell division cycle 25C)
- CRLF1 (cytokine receptor like factor 1)
- CSF3R (colony stimulating factor 3 receptor)
- DDR2 (discoidin domain receptor tyrosine kinase 2)
- EGFR (epidermal growth factor receptor)
- EPHA1 (EPH receptor A1)
- EPHA2 (EPH receptor A2)
- EPHA8 (EPH receptor A8)
- EPHB4 (EPH receptor B4)
- FGFR4 (fibroblast growth factor receptor 4)
- FLT3 (fms related receptor tyrosine kinase 3)
- FLT4 (fms related receptor tyrosine kinase 4)
- GFRA1 (GDNF family receptor alpha 1)
- GFRA2 (GDNF family receptor alpha 2)
- GPRC5A (G protein-coupled receptor class C group 5 member A)
- GPRC5B (G protein-coupled receptor class C group 5 member B)
- GPRC5D (G protein-coupled receptor class C group 5 member D)
- IL11RA (interleukin 11 receptor subunit alpha)
- IL12RB2 (interleukin 12 receptor subunit beta 2)
- IL13RA1 (interleukin 13 receptor subunit alpha 1)
- IL2RG (interleukin 2 receptor subunit gamma)
- IL31RA (interleukin 31 receptor A)
- IL5RA (interleukin 5 receptor subunit alpha)
- IL6R (interleukin 6 receptor)
- KCTD12 (potassium channel tetramerization domain containing 12)
- KDR (kinase insert domain receptor)
- KIT (KIT proto-oncogene, receptor tyrosine kinase)
- LOC100524773
- LOC100627648 (cytokine receptor-like factor 2)
- MERTK (MER proto-oncogene, tyrosine kinase)
- MET (MET proto-oncogene, receptor tyrosine kinase)
- MST1R (macrophage stimulating 1 receptor)
- OSMR (oncostatin M receptor)
- PDGFRA (platelet derived growth factor receptor alpha)
- PDGFRB (platelet derived growth factor receptor beta)
- PRLR (prolactin receptor)
- PTPRH (protein tyrosine phosphatase receptor type H)
- PTPRJ (protein tyrosine phosphatase receptor type J)
- PTPRQ (protein tyrosine phosphatase receptor type Q)
- ROR2 (receptor tyrosine kinase like orphan receptor 2)
- ROS1 (ROS proto-oncogene 1, receptor tyrosine kinase)
- RYK (receptor like tyrosine kinase)
- TEK (TEK receptor tyrosine kinase)
- TIE1 (tyrosine kinase with immunoglobulin like and EGF like domains 1)
- TYRO3 (TYRO3 protein tyrosine kinase)

Genes annotated directly: part of, IEA; ISS (4):
ADRB2, ADRB3, FSHR, LRP2

Further genes annotated to more specific terms (184):
PLXNC1, PLXND1, ACKR1, CACNG2, HJV, CXCL8, PLXNA1, CD247, CHRNA6, HTR2B, SSTR2, GRIN2D, ITGA4, IL18R1, GRIN2A, ITGA5, CSF2, GABRA1, CSF2RB, CD44, HSPD1, IL2RB, OLFM3, AIP, RNF121,
ITGB4, ITGA10, GRIN3A, GRIA3, ARNT, TFRC, GABRP, HTR3A, GRID2, VWC2, HTR2C, CD3E, IL20, IL2, GABBR2, BMAL2, CD3D, ITGAD, GABRR1, ITGAV, A0A287BQ31, EMILIN1, BIRC2, HFE, ITGAL,
CD79A, ACVRL1, PLXNA3, CACNG4, GABRB1, IL6, CHRNA10, ALCAM, ITGAM, SHISA9, GABRA3, ITGA9, CNTFR, GHR, ITGA1, CHRNA9, CHRNG, CHRNB3, CHRNA5, CACNG8, ACVR2B, IL18RAP, TF, GRIN2B, CACNG5,
GRIK5, IL18, GRIK3, TAS1R3, IFNLR1, PTPN6, GABRA6, CHRNA3, LIME1, CHRNB1, GABRA5, TMIGD2, CHRNB2, GP1BB, GABRG3, PLXNB2, CHRNA2, CD40, SKAP1, ITGA2, CHRNA4, TRAF6, CACNG3, RARRES2, TRAF5,
CHRNA1, APBB1IP, ITGBL1, CMKLR2, LOC100156142, HTR3C, PLXNB1, CHRND, GRIA1, CHRNA7, LOC100512810, GABRG1, TRAT1, GABRR2, TFR2, GP5, LOC100620339, HTR1B, IL29, GRM1, TRBV19, GRIN3B, GABRG2, A0A287B1P1, GABRR3,
GABRA4, PLXNB3, ITGA11, ABHD6, CPT1C, SYK, CD3G, CALCRL, VWC2L, GABRE, ABHD12, PLXNA2, HTR3B, GRID1, IL22RA2, AHR, SHISA8, GRIK2, HTR2A, DRD1, LTA, GP9, GRIA4, IL1R2, ITGA2B,
A0A8W4FK06, BMAL1, IL10RA, GRIN2C, IL10, ITGB7, EPS8, CD79B, CALCR, IL2RA, ITGA7, ITGB8, IL12RB1, HTRA2, ITGA8, ITGA6, IL4, LY96, ITGAE, PLXNA4, CD74, GABRB3, ACVR1C, A0A287A3M1, SEMA4D,
LTB, GPR156, CD6, BMP2, JAK2, CACNG7, AHRR, GRIN1, RNF31
